Kinase: BTK (Bruton tyrosine kinase)
Species: Homo sapiens
Database: KEA3, PIPs library
Content: binding partners predicted by PIPs

Interacting proteins (185):
ABL1 ABL2 ACTG1 ADAM15 AGTR1 AMHR2 AQP2 ARPC1B ASB6 BCAR1 BCR BFAR BLNK BMX C1QBP CAMK1 CAPN12 CASP3 CASP7 CASP9 CBL CBLB CBLC CD19 CD22
CD36 CD3E CD48 CD79A CD79B CDC42BPA CDK1 CDK2 CDK7 CRKL CSF1R CSF2RB CSK CTLA4 CTTN CXCR4 DAPP1 DBNL DHX16 DNM2 DOCK2 DOK1 DOK3 DOK6 DUSP16
DUSP3 EIF4EBP1 EPHB3 EPOR EPRS1 EVL FCER1G FCGR1A FCGR2A FCGR2B FERMT3 FGR FLT3 FYN GIT2 GNA12 GNA15 GRAP GRB2 GRIA3 GTF2B HCK HCLS1 HES1 HLA-F
HNRNPK HSPD1 ICOSLG IFNAR2 IGHE IL10RA IL2RB IL33R IL6ST INSL3 INSR IREB2 ITGB1BP1 ITGB4 ITK JAK1 JAK2 KCNJ12 KDR KHDRBS1 KIT KLK3 LAT LCK LCP2
LYN LYPD3 MAP4K1 MAPK3 MATK MIP MTMR1 MYL9 MYO18A NASP NCK1 NCK2 NEDD9 NHERF1 NMT1 NOS2 NRBP1 PAK5 PASK PDE8B PDGFRA PDGFRB PECAM1 PIK3CG PIK3R2
PLAUR PPP1R12A PPP1R8 PRKAA1 PRKCA PRKCQ PRKD1 PRKDC PRKX PTK2B PTK6 PTPN2 PTPN6 PTPRC RASA1 RIN1 RNF20 SH2B3 SH3BP2 SH3KBP1 SHC2 SKAP2 SLA SLA2 SLC4A1
SNCA SOCS1 SOCS3 SOCS5 SOS1 SRC STAG2 STAP1 STAT1 STAT2 STAT3 STAT5A STAT5B STAT6 STOM SYK TEC TEK TESK1 TNKS2 TRPM7 TRPV4 TSHR TUBA4A TXN
TYK2 UBAP2L VAV1 VAV2 VEGFD WAS WIPF1 ZAP70 ZNF217 ZYX
